Brain Calcification
Homo sapiens, PanelApp Australia gene panels (green: diagnostic grade; amber: borderline; red: low evidence)

This panel was developed and is maintained by VCGS. The panel has been compared against the Genomics England PanelApp Intracerebral Calcifications panel V1.27 with all discrepancies resolved and reciprocal feedback provided to Genomics England.

Parent terms: is a Neurology and neurodevelopmental disorders

Genes on the panel (96):
- ACP5 (acid phosphatase 5, tartrate resistant): green, (biallelic; Spondyloenchondrodysplasia with immune dysregulation, MIM# 607944) PMID:21217755 PMID:21217752
- ACVR1 (activin A receptor type 1): green, (monoallelic; Fibrodysplasia ossificans progressiva, MIM# 135100) PMID:27565519
- ADAR (adenosine deaminase RNA specific): green, (both monoallelic and biallelic; Aicardi-Goutieres syndrome 6, MIM#615010) PMID:23001123 PMID:24262145
- ALPK1 (alpha kinase 1): green, (monoallelic; ROSAH syndrome, MIM#	614979)
- AP1S2 (adaptor related protein complex 1 subunit sigma 2): green, (x-linked; Pettigrew syndrome, MIM# 304340) PMID:19161147 PMID:17617514
- ATN1 (atrophin 1): red, (monoallelic; Dentatorubral-pallidoluysian atrophy, MIM#	125370) PMID:2742549
- ATP1A2 (ATPase Na+/K+ transporting subunit alpha 2): green, (biallelic; Fetal akinesia, respiratory insufficiency, microcephaly, polymicrogyria, and dysmorphic facies, MIM# 619602) PMID:30690204
- BTD (biotinidase): red, (biallelic; Biotinidase deficiency, MIM# 253260) PMID:32734340 PMID:3399084
- C1QA (complement C1q A chain): green, (biallelic; C1q deficiency, MIM# 613652) PMID:9225968 PMID:21654842
- C1QB (complement C1q B chain): red, (biallelic; C1q deficiency, MIM# 613652) PMID:23651859
- CA2 (carbonic anhydrase 2): green, (biallelic; Osteopetrosis, autosomal recessive 3, with renal tubular acidosis, MIM# 259730) PMID:25674028
- CASR (calcium sensing receptor): green, (monoallelic; Hypocalcemia, autosomal dominant, MIM# 601198) PMID:32775520 PMID:35402765
- CLDN5 (claudin 5): green, (monoallelic; Syndromic disorder, MONDO:0002254, CLDN5-related) PMID:35714222 PMID:36477332
- CMPK2 (cytidine/uridine monophosphate kinase 2): amber, (biallelic; bilateral striopallidodentate calcinosis, MONDO:0008947, CMPK2-related) PMID:36443312
- COASY (Coenzyme A synthase): red, (biallelic; Neurodegeneration with brain iron accumulation 6, MIM#	615643) PMID:27487380 PMID:24360804
- COL4A1 (collagen type IV alpha 1 chain): green, (monoallelic; Brain small vessel disease with or without ocular anomalies, MIM# 175780) PMID:24372060 PMID:22134833
- COL4A2 (collagen type IV alpha 2 chain): red, (monoallelic; Brain small vessel disease 2, MIM# 614483) PMID:33577044 PMID:33247988
- COLGALT1 (collagen beta(1-O)galactosyltransferase 1): green, (biallelic; Brain small vessel disease 3 MIM#618360) PMID:30412317 PMID:33709034
- CSF1R (colony stimulating factor 1 receptor): green, (biallelic; Brain abnormalities, neurodegeneration, and dysosteosclerosis, MIM# 618476; BANDDOS) PMID:30982609 PMID:33749994
- CTC1 (CST telomere replication complex component 1): green, (biallelic; Cerebroretinal microangiopathy with calcifications and cysts, MIM# 612199) PMID:22267198 PMID:22387016
- CYP2U1 (cytochrome P450 family 2 subfamily U member 1): green, (biallelic; Spastic paraplegia 56, autosomal recessive, MIM#	615030) PMID:30111349 PMID:33107650
- DENND5A (DENN domain containing 5A): red, (biallelic; Developmental and epileptic encephalopathy 49, MIM# 617281) PMID:32734340 PMID:27866705
- DOCK6 (dedicator of cytokinesis 6): green, (biallelic; Adams-Oliver syndrome 2 MIM#614219) PMID:28884918 PMID:40481473
- ECM1 (extracellular matrix protein 1): green, (biallelic; Urbach-Wiethe disease, MIM# 247100) PMID:27398129 PMID:26336196
- ERCC3 (ERCC excision repair 3, TFIIH core complex helicase subunit): red, (biallelic; Xeroderma pigmentosum, group B, MIM# 610651) PMID:16947863 PMID:20301571
- ERCC5 (ERCC excision repair 5, endonuclease): red, (biallelic; Xeroderma pigmentosum, group G; Cockayne syndrome, MIM# 278780) PMID:20301571 PMID:26884178
- ERCC6 (ERCC excision repair 6, chromatin remodeling factor): green, (biallelic; Cockayne syndrome, type B, MIM#133540) PMID:17092472 PMID:20522568
- ERCC8 (ERCC excision repair 8, CSA ubiquitin ligase complex subunit): green, (biallelic; Cockayne syndrome, type A, MIM# 216400) PMID:26204423 PMID:17092472
- ESAM (endothelial cell adhesion molecule): green, (biallelic; Neurodevelopmental disorder with intracranial haemorrhage, seizures, and spasticity, MIM# 620371) PMID:36996813
- EXOSC4 (exosome component 4): red, (biallelic; Neurodevelopmental disorder, MONDO:0700092) PMID:39009343 PMID:37961665
- FAM111A (FAM111 trypsin like peptidase A): green, (monoallelic; Kenny-Caffey syndrome, type 2, MIM# 127000) PMID:32734340 PMID:23996431
- FAM20C (FAM20C golgi associated secretory pathway kinase): green, (biallelic; Raine syndrome, MIM# 259775) PMID:27862258 PMID:20825432
- FARSA (phenylalanyl-tRNA synthetase subunit alpha): green, (biallelic; Rajab interstitial lung disease with brain calcifications 2, MIM#	619013) PMID:31355908 PMID:33598926
- FARSB (phenylalanyl-tRNA synthetase subunit beta): green, (biallelic; Rajab syndrome, MIM#613658; interstitial lung disease) PMID:29573043 PMID:19161147
- FLVCR2 (FLVCR choline and putative heme transporter 2): green, (biallelic; Proliferative vasculopathy and hydranencephaly-hydrocephaly syndrome, MIM# 225790) PMID:30712878 PMID:20206334
- FOLR1 (folate receptor alpha): red, (biallelic; Neurodegeneration due to cerebral folate transport deficiency, MIM#	613068) PMID:24556562 PMID:27378809
- GALC (galactosylceramidase): green, (biallelic; Krabbe disease, MIM#	245200)
- GATA3 (GATA binding protein 3): green, (monoallelic; Hypoparathyroidism, sensorineural deafness, and renal dysplasia, MIM# 146255) PMID:32642802 PMID:19248180
- GCM2 (GCM transcription factor 2): green, (biallelic; Hypoparathyroidism, familial isolated 2, MIM# 618883) PMID:32642802 PMID:19940031
- GJA1 (gap junction protein alpha 1): green, (both monoallelic and biallelic; Oculodentodigital dysplasia, MIM# 164200) PMID:26444782 PMID:31023660
- GLA (galactosidase alpha): amber, (x-linked; Fabry disease, MIM# 301500) PMID:32734340 PMID:24372060
- GNA11 (G protein subunit alpha 11): red, (monoallelic; Hypocalcemia, autosomal dominant 2, MIM# 615361) PMID:27334330
- GNAS (GNAS complex locus): green, (monoallelic; Pseudohypoparathyroidism Ib, MIM# 603233) PMID:28296742 PMID:35600030
- IFIH1 (interferon induced with helicase C domain 1): green, (monoallelic; Aicardi-Goutieres syndrome 7, MIM#615846) PMID:24686847
- IRF8 (interferon regulatory factor 8): amber, (biallelic; Immunodeficiency 32B, monocyte and dendritic cell deficiency, autosomal recessive, MIM#	226990) PMID:29128673 PMID:35338423
- ISG15 (ISG15 ubiquitin like modifier): green, (biallelic; Immunodeficiency 38 with BG calcification, MIM# 616126) PMID:25307056 PMID:32944031
- JAM2 (junctional adhesion molecule 2): green, (biallelic; Basal ganglia calcification, idiopathic, 8, autosomal recessive MIM#618824) PMID:31851307
- JAM3 (junctional adhesion molecule 3): green, (biallelic; Hemorrhagic destruction of the brain, subependymal calcification, and cataracts, MIM# 613730) PMID:23255084 PMID:21109224
- KARS1 (lysyl-tRNA synthetase 1): green, (biallelic; Leukoencephalopathy with or without deafness (LEPID), MIM#619147) PMID:26741492 PMID:31618474
- LSM11 (LSM11, U7 small nuclear RNA associated): red, (biallelic; Aicardi-Goutieres syndrome 8, MIM# 619486)
- MOCS1 (molybdenum cofactor synthesis 1): amber, (biallelic; Molybdenum cofactor deficiency A, MIM# 252150) PMID:27289259
- MT-ATP6 (mitochondrially encoded ATP synthase 6): red, (mitochondrial; Leigh syndrome, MONDO:0009723) PMID:32042910 PMID:29929013
- MYORG (myogenesis regulating glycosidase): green, (both monoallelic and biallelic; Basal ganglia calcification, idiopathic, 7, MIM#618317) PMID:30656188 PMID:30649222
- NAA60 (N-alpha-acetyltransferase 60, NatF catalytic subunit): green, (biallelic; Basal ganglia calcification, idiopathic, 9, autosomal recessive, MIM# 620786)
- NOTCH1 (notch receptor 1): green, (monoallelic; Genetic cerebral small vessel disease (MONDO:0018787), NOTCH1-related) PMID:35947102
- NRROS (negative regulator of reactive oxygen species): green, (biallelic; neurodegeneration; intracranial calcification) PMID:32100099 PMID:32197075
- NUDT2 (nudix hydrolase 2): green, (biallelic; Intellectual developmental disorder with or without peripheral neuropathy MIM#619844) PMID:27431290 PMID:30059600
- OCLN (occludin): green, (biallelic; Pseudo-TORCH syndrome 1, MIM#251290) PMID:20727516 PMID:32240828
- PANK2 (pantothenate kinase 2): amber, (biallelic; Neurodegeneration with brain iron accumulation 1, MIM# 234200) PMID:23968566 PMID:29642163
- PCDH12 (protocadherin 12): green, (biallelic; Diencephalic-mesencephalic junction dysplasia syndrome 1, MIM# 251280) PMID:28804758 PMID:34773825
- PDGFB (platelet derived growth factor subunit B): green, (monoallelic; Basal ganglia calcification, idiopathic, 5 , MIM#615483) PMID:23913003 PMID:30952898
- PDGFRB (platelet derived growth factor receptor beta): green, (monoallelic; Basal ganglia calcification, idiopathic, 4, MIM# 615007; MONDO:0014004) PMID:31004414 PMID:30979360
- PLXNA1 (plexin A1): red, (both monoallelic and biallelic; Dworschak-Punetha neurodevelopmental syndrome, MIM# 619955) PMID:34054129
- POLA2 (DNA polymerase alpha 2, accessory subunit): green, (biallelic; Telomere biology syndrome MONDO:0100137) PMID:39616267
- PSMB8 (proteasome 20S subunit beta 8): red, (biallelic; Proteasome-associated autoinflammatory syndrome 1 and digenic forms, MIM# 256040) PMID:28895430 PMID:23768303
- PSMG2 (proteasome assembly chaperone 2): red, (biallelic; Proteasome-associated autoinflammatory syndrome 4,	MIM# 619183) PMID:30664889
- PTH (parathyroid hormone): red, (both monoallelic and biallelic; Hypoparathyroidism, familial isolated 1, MIM# 146200) PMID:29383229
- PTS (6-pyruvoyltetrahydropterin synthase): red, (biallelic; Hyperphenylalaninemia, BH4-deficient, A, MIM# 261640) PMID:16601879 PMID:32734340
- QDPR (quinoid dihydropteridine reductase): red, (biallelic; Dihydropteridine Reductase (DHPR) Deficiency, MIM* 612676) PMID:2135679
- RAB39B (RAB39B, member RAS oncogene family): red, (x-linked; Intellectual developmental disorder, X-linked 72, MIM# 300271) PMID:27943471
- RNASEH2A (ribonuclease H2 subunit A): green, (biallelic; Aicardi-Goutieres syndrome 4, MIM# 610333) PMID:17846997 PMID:16845400
- RNASEH2B (ribonuclease H2 subunit B): green, (biallelic; Aicardi-Goutieres syndrome 2, MIM# 610181) PMID:16845400 PMID:33307271
- RNASEH2C (ribonuclease H2 subunit C): green, (biallelic; Aicardi-Goutieres syndrome 3, MIM# 610329) PMID:16845400 PMID:29239743
- RNASET2 (ribonuclease T2): green, (biallelic; Leukoencephalopathy, cystic, without megalencephaly, MIM#	612951) PMID:19525954
- RNU7-1 (RNA, U7 small nuclear 1): green, (biallelic; Aicardi-Goutieres syndrome 9, MIM# 619487) PMID:33230297
- RRP12 (ribosomal RNA processing 12 homolog): amber, (biallelic; Basal ganglia calcification, idiopathic, 11, autosomal recessive, MIM# 621452)
- SAMHD1 (SAM and HD domain containing deoxynucleoside triphosphate triphosphohydrolase 1): green, (biallelic; Aicardi-Goutieres syndrome 5, MIM# 612952) PMID:19525956 PMID:21102625
- SLC20A2 (solute carrier family 20 member 2): green, (both monoallelic and biallelic (but biallelic mutations cause a more severe disease form); Basal ganglia calcification, idiopathic, 1, MIM# 213600) PMID:22327515 PMID:23334463
- SLC46A1 (solute carrier family 46 member 1): green, (biallelic; Folate malabsorption, hereditary, MIM# 229050) PMID:33146883 PMID:28685492
- SNORD118 (small nucleolar RNA, C/D box 118): green, (biallelic; Leukoencephalopathy, brain calcifications, and cysts, MIM#614561) PMID:27571260 PMID:34220662
- STN1 (STN1 subunit of CST complex): green, (biallelic; Cerebroretinal microangiopathy with calcifications and cysts 2, MIM#	617341) PMID:27432940 PMID:32627942
- SUOX (sulfite oxidase): green, (biallelic; Sulfite oxidase deficiency, MIM# 272300) PMID:27289259 PMID:23250141
- TBC1D20 (TBC1 domain family member 20): red, (biallelic; Warburg micro syndrome 4, MIM# 615663) PMID:32740904
- TBCE (tubulin folding cofactor E): green, (biallelic; Hypoparathyroidism-retardation-dysmorphism syndrome, MIM# 241410) PMID:28138323 PMID:35935360
- TINF2 (TERF1 interacting nuclear factor 2): green, (monoallelic; Revesz syndrome, MIM#	268130) PMID:21477109 PMID:18252230
- TREM2 (triggering receptor expressed on myeloid cells 2): green, (biallelic; Polycystic lipomembranous osteodysplasia with sclerosing leukoencephalopathy 2, MIM#	618193) PMID:12080485 PMID:15883308
- TREX1 (three prime repair exonuclease 1): green, (both monoallelic and biallelic; Aicardi-Goutieres syndrome 1, dominant and recessive, MIM# 225750) PMID:17846997
- TRPM6 (transient receptor potential cation channel subfamily M member 6): red, (biallelic; Hypomagnesemia 1, intestinal, MIM# 602014) PMID:22982920
- TSC1 (TSC complex subunit 1): green, (monoallelic; Tuberous sclerosis 1, MIM# 191100)
- TSC2 (TSC complex subunit 2): green, (monoallelic; Tuberous sclerosis 2, MIM# 613254) PMID:21175459 PMID:30628968
- TYROBP (transmembrane immune signaling adaptor TYROBP): green, (biallelic; Polycystic lipomembranous osteodysplasia with sclerosing leukoencephalopathy 1, MIM#	221770) PMID:30242731 PMID:11402114
- USP18 (ubiquitin specific peptidase 18): green, (biallelic; Pseudo-TORCH syndrome 2, MIM# 617397) PMID:31940699 PMID:27325888
- VARS2 (valyl-tRNA synthetase 2, mitochondrial): red, (biallelic; Combined oxidative phosphorylation deficiency 20, MIM# 615917) PMID:29314548
- WDR45 (WD repeat domain 45): amber, (x-linked; Neurodegeneration with brain iron accumulation 5, MIM# 300894) PMID:26859818 PMID:25301227
- XPR1 (xenotropic and polytropic retrovirus receptor 1): green, (both monoallelic and biallelic (but biallelic mutations cause a more severe disease form); Basal ganglia calcification, idiopathic, 6, MIM# 616413) PMID:25938945 PMID:27230854
- ZBTB20 (zinc finger and BTB domain containing 20): green, (monoallelic; Primrose syndrome, MIM# 259050) PMID:32734340 PMID:25017102
